Organism: Homo sapiens
Source: miEAA, miRTarBase mature

microRNAs (1):
hsa-miR-335-5p

microRNA set: ANKRD22
